Organism: Homo sapiens
Source: DisGeNET, all sources
Class: Disease or Syndrome

Score 0.3 or more (1):
IDUA

Score 0.1 to 0.3 (1):
SLC26A1

Score below 0.1, mostly text-mined (14):
- RPS27 (ribosomal protein S27)
- TTK (TTK protein kinase)
- MPEG1 (macrophage expressed 1)
- FUT1 (fucosyltransferase 1 (H blood group))
- ARSB (arylsulfatase B)
- BMP4 (bone morphogenetic protein 4)
- CAT (catalase)
- CD34 (CD34 molecule)
- CTSB (cathepsin B)
- INSR (insulin receptor)
- NBN (nibrin)
- NME1 (NME/NM23 nucleoside diphosphate kinase 1)
- PTPRC (protein tyrosine phosphatase receptor type C)
- TP53 (tumor protein p53)

Disease: Mucopolysaccharidosis I
UMLS: C0023786
